Organism: Rattus norvegicus
Source: Reactome, Enrichment Map gene sets
Note: members projected from human orthologs

Genes (4):
Alox15 Lta4h Gpx4 Alox5

Pathway: Biosynthesis of E-series 18(R)-resolvins
Identifier: 10186939
